Disease: autosomal recessive spinocerebellar ataxia 22
Species: Rattus norvegicus
Database: Rat Genome Database disease ontology annotations
Description: An autosomal recessive cerebellar ataxia that has material basis in homozygous or compound heterozygous mutation in the VWA3B gene on chromosome 2q11.2.
Identifier: DOID:0111614
Synonyms: SCAR22; VWA3B-RELATED CONDITION
Parent terms: is a autosomal recessive cerebellar ataxia
Evidence codes: ISO sequence orthology

Genes annotated directly (1):
- Vwa3b (von Willebrand factor A domain containing 3B): ISO from OMIM; ISO from ClinVar PMID:25741868
